Organism: Homo sapiens
Source: Harmonizome dataset TargetScan Predicted Conserved microRNA Targets
Set type: microRNA
Association: target gene-microRNA associations predicted using conserved miRNA seed sequences
Measurement: association by computational motif search

Genes (223):
SMAD3, ATXN2, KPNA1, SCAF4, SENP5, KCNQ5, HNF1B, CNTFR, NEUROG2, LIN54, DCAF5, SOCS2, DESI1, SH2B3, FAM76A, PNKD, SINHCAF, VPS4A, KMT2B, LDLRAD3, ZNF219, KHDC4, ZBTB20, RYBP, GPHB5,
SCRN1, KLF3, CNTNAP2, TMEM245, SERBP1, RAD23B, SRSF6, LURAP1L, CCDC120, GRIN2B, AAK1, KCNH1, MBIP, XPR1, EML4, VSIG4, NUP50, TERF2, CLOCK, GNG4, CERCAM, SAP18, RTL5, CDK4, HNRNPA3,
LIN28A, EIF1, SLC3A2, TMEM170B, TLK1, LRRC15, DLG4, MN1, RIMKLA, ARHGEF6, PPM1D, GPHN, TMEM183A, MBD6, TMEM86A, NDRG4, PNPO, BRD3, PPFIA4, UBE3A, PLPP3, PDP1, CXCR3, ZC4H2, ATCAY,
KCNIP2, GLCE, RFX5, TAF4, UNC119B, GTF2I, EMID1, USP2, HOXB8, DCUN1D3, MMP19, HLA-DOB, CHP1, CALM2, THAP3, SLC25A25, ZNF609, GGCX, MOCS1, CD4, LHFPL4, MAP1A, SPTSSA, NCKAP5L, KIF3B,
TENM4, PPP3CA, HNRNPUL2, CDC73, NPEPPS, CCNG2, IFFO2, RAB5B, ADCY5, ING4, TTBK2, ANKRD11, ARMC8, ARHGAP1, PPARGC1B, CD2BP2, BRWD3, CSMD2, SORD, SKI, HIPK3, TCEANC2, RORA, STRN, POLR2F,
FAM120A, PDE7B, ZEB1, ENTPD7, ABHD5, SFN, ZFAND5, PKIA, TFCP2L1, POU3F1, NAB2, SLC8A2, TGM2, OPCML, LARP1, UNC5B, STX1B, DCLRE1B, SLC35C1, ANKRD52, G3BP1, ZNRF1, CEMIP2, BCL2L2, DNAJB2,
ZSWIM6, MYO18A, ZFP91, AQP4, PTPA, NFIX, TTLL3, FOXO4, MYCBP, SAMD4B, RNF141, SLC25A15, SYT1, PDE5A, SFXN5, INO80D, CNOT6L, ARHGAP31, ELAVL1, GLIS2, TRAPPC10, ELMOD2, LHX3, PPP1R9A, ARPC4-TTLL3,
BCORL1, HNRNPU, SHISA7, KCNN3, HIC2, GABBR2, SLC38A12, KCNC4, G3BP2, CALN1, GIGYF2, SPRY3, WIPF3, MATCAP1, PARVA, PPP1CB, MYO5A, RASGRF1, ZNF740, SREK1, FOSL2, ZER1, UBFD1, UBXN2B, ZNF280B,
CUX1, CCDC85C, CLSPN, PCGF3, ZNF710, TNRC6B, ZNHIT6, SYNGAP1, LPP, FMNL3, PTGS1, SHROOM4, SH3PXD2A, ZBTB8A, MKNK2, HIPK2, BAZ2A, CD109, CPLX2, SMAD4, SMCR8, ZDHHC3, GAS7

Gene list: hsa-miR-3154
Link: http://www.targetscan.org/cgi-bin/targetscan/vert_70/targetscan.cgi?mirg=hsa-miR-3154
